SH3TC2 (Homo sapiens): relations recorded in MSigDB transcription factor motif sets

SH3TC2 has its expression controlled by EBF2; ELF2; LEF1; LMO2; MAZ; MEF2A; TEAD1.